GO term: isoquinoline alkaloid metabolic process
Species: Homo sapiens
Database: Gene Ontology annotations
Description: The chemical reactions and pathways involving isoquinoline alkaloids, alkaloid compounds that contain bicyclic N-containing aromatic rings and are derived from a 3,4-dihydroxytyramine (dopamine) precursor that undergoes a Schiff base addition with aldehydes of different origin.
Identifier: GO:0033076
Synonyms: isoquinoline alkaloid metabolism
Parent terms: is a alkaloid metabolic process
Child terms with annotated genes: morphine metabolic process (1); isoquinoline alkaloid catabolic process (1)
Aspect: biological process
Evidence codes: IDA direct assay

Genes annotated directly (1):
- CYP2D6 (cytochrome P450 family 2 subfamily D member 6 (gene/pseudogene)): involved in, IDA PMID:19448135

Further genes annotated to more specific terms (1):
CES2
